Organism: Homo sapiens
Source: DisGeNET, all sources
Class: Disease or Syndrome

Score 0.3 or more (2):
- DICER1 (dicer 1, ribonuclease III)
- KEAP1 (kelch like ECH associated protein 1)

Score 0.1 to 0.3 (2):
EYA1, SIX1

Score below 0.1, mostly text-mined (3):
TG, AMELX, SLC26A4

Disease: Euthyroid Goiter
UMLS: C0302859
